NYAP1 (Homo sapiens): relations recorded in MSigDB transcription factor motif sets

NYAP1 has its expression controlled by AR; ESRRA; FOXF2; FOXO4; GTF3A; HNF4A; LEF1; MAZ; PAX2; PAX4; PITX2; RREB1; SF1; SMAD1; SP1; SPZ1; SREBF1; TCF3; TFAP2A; TFAP2C; ZBTB14; ZEB1.